Organism: Mus musculus
Source: miEAA, GO Annotations indirect mature

microRNAs (83):
mmu-miR-297b-3p mmu-miR-136-5p mmu-miR-33-5p mmu-miR-5116 mmu-miR-124-5p mmu-miR-669e-5p mmu-miR-344d-3p mmu-miR-466b-3p mmu-miR-320-3p mmu-miR-669f-3p mmu-miR-466l-3p mmu-miR-146b-5p mmu-miR-129-2-3p mmu-miR-296-5p mmu-miR-331-5p mmu-miR-3475-3p mmu-miR-466i-3p mmu-miR-9-5p mmu-miR-15a-5p mmu-miR-3087-3p mmu-miR-1897-5p mmu-miR-467f mmu-miR-190a-5p mmu-miR-546 mmu-miR-466f-3p
mmu-miR-329-3p mmu-miR-3473c mmu-miR-425-5p mmu-miR-490-3p mmu-miR-181c-5p mmu-miR-3470b mmu-miR-134-5p mmu-miR-181b-5p mmu-miR-19b-3p mmu-miR-1199-5p mmu-miR-129-5p mmu-miR-1934-5p mmu-miR-466c-3p mmu-miR-297b-5p mmu-miR-7b-5p mmu-miR-878-3p mmu-miR-470-5p mmu-miR-7116-3p mmu-miR-301b-3p mmu-miR-362-5p mmu-miR-324-3p mmu-miR-5133 mmu-miR-3061-3p mmu-miR-22-3p mmu-miR-181d-5p
mmu-miR-122-5p mmu-miR-5125 mmu-miR-377-3p mmu-miR-3110-5p mmu-miR-30e-5p mmu-miR-410-3p mmu-let-7b-5p mmu-miR-6951-3p mmu-miR-1192 mmu-miR-450b-5p mmu-miR-7650-3p mmu-miR-5114 mmu-miR-3474 mmu-miR-5101 mmu-miR-149-5p mmu-miR-3065-5p mmu-miR-669d-5p mmu-miR-181a-5p mmu-miR-146a-5p mmu-miR-344e-3p mmu-miR-466p-3p mmu-miR-493-3p mmu-miR-24-3p mmu-miR-129-1-3p mmu-miR-489-3p
mmu-miR-495-3p mmu-miR-3089-5p mmu-miR-223-3p mmu-miR-139-5p mmu-miR-3085-3p mmu-miR-3064-5p mmu-miR-362-3p mmu-miR-543-3p

microRNA set: lysine-acetylated histone binding (GO:0070577)
